GO term: Dsl1/NZR complex
Species: Xenopus laevis
Database: Gene Ontology annotations
Description: A multisubunit tethering complex, i.e. a protein complex involved in mediating the initial interaction between vesicles and the membranes with which they fuse, that is involved in trafficking from the Golgi apparatus to the ER. In Saccharomyces cerevisiae the Dsl1p complex contains Dsl1p, Tip20p, and Sec39p.
Identifier: GO:0070939
Synonyms: Dsl1p complex; NZR complex
Parent terms: is a vesicle tethering complex; is a endoplasmic reticulum protein-containing complex
Aspect: cellular component
Evidence codes: IEA electronic annotation

Genes annotated directly (1):
- rint1.L (RAD50 interactor 1 L homeolog): part of, IEA
